Gene set: Primary hyperoxaluria type 3 ORPHA:93600
Species: Homo sapiens
Database: Enrichr library Orphanet Augmented 2021
Set type: genes associated with a disease
Resource: http://www.orphadata.org/

Genes (101):
ABCC6 ABCG5 ABHD1 ACADSB ACAT1 ACSM2A ACSM2B ADH4 ADI1 ADRA1A AFM AGXT AGXT2 AKR1D1 ALDH1L1 ALDH6A1 ALDH8A1 ALG14 APOA5 APOF ASB18 BCO2 BHMT BHMT2 BPHL
C10orf62 C12orf60 C4BPB C4orf36 CA5A CCDC198 CCL16 CFHR1 CNDP1 CNKSR3 CPN2 CYP1A2 CYP3A43 CYP4A11 CYP4A22 CYP8B1 DBT DHODH DMGDH DNAJC22 ETFBKMT ETNPPL FAM47E FYB2 G6PC1
GHR HAMP HAO2 HOGA1 HPR HRG HYKK KLB KNG1 LRRC37A7P MMACHC MPV17L NR1I3 NUDT6 PDE11A PIGP PKD1L2 PLG PLIN5 PON1 PRODH2 PTGR2 RDH16 RHBG SAR1B
SERPINA10 SIRT5 SLC13A5 SLC17A1 SLC17A2 SLC22A7 SLC22A9 SLC25A16 SLC27A5 SLC35E3 SLC47A1 SPP2 SPRYD4 SULT2A1 TAT TMEM192 TSPAN10 TTPA UGT1A1 UGT1A9 UGT2B10 UGT2B27P UGT2B4 UPB1 WDR31
XPNPEP3
